cleavage furrow
Homo sapiens, Harmonizome dataset GO Cellular Component Annotations 2015

In animal cells, the first sign of cleavage, or cytokinesis, is the appearance of a shallow groove in the cell surface near the old metaphase plate. A contractile ring containing actin and myosin is located just inside the plasma membrane at the location of the furrow. Ring contraction is associated with centripetal growth of the membrane that deepens the cleavage furrow and divides the cytoplasm of the two daughter cells. While the term 'cleavage furrow' was initially associated with animal cells, such a structure occurs in many other types of cells, including unicellular protists. (Gene Ontology, GO_0032154)

Link: http://amigo.geneontology.org/amigo/term/GO:0032154
Set type: cellular component

Genes (45):
- ARF6 (ARF GTPase 6)
- CEP55 (centrosomal protein 55)
- DCTN3 (dynactin subunit 3)
- ECT2 (epithelial cell transforming 2)
- FSD1 (fibronectin type III and SPRY domain containing 1)
- ITGB1 (integrin subunit beta 1)
- LIMA1 (LIM domain and actin binding 1)
- MASTL (microtubule associated serine/threonine kinase like)
- MEN1 (menin 1)
- MYH10 (myosin heavy chain 10)
- MYH9 (myosin heavy chain 9)
- MYLK (myosin light chain kinase)
- NDE1 (nudE neurodevelopment protein 1)
- NF2 (NF2, moesin-ezrin-radixin like (MERLIN) tumor suppressor)
- OR2A4 (olfactory receptor family 2 subfamily A member 4)
- PDXP (pyridoxal phosphatase)
- PITPNM1 (phosphatidylinositol transfer protein membrane associated 1)
- PKN1 (protein kinase N1)
- PKN2 (protein kinase N2)
- PLCD3 (phospholipase C delta 3)
- PLEKHG6 (pleckstrin homology and RhoGEF domain containing G6)
- PLK4 (polo like kinase 4)
- PPP1CC (protein phosphatase 1 catalytic subunit gamma)
- PSTPIP1 (proline-serine-threonine phosphatase interacting protein 1)
- RAB11A (RAB11A, member RAS oncogene family)
- RAB11FIP3 (RAB11 family interacting protein 3)
- RAB11FIP4 (RAB11 family interacting protein 4)
- RAB21 (RAB21, member RAS oncogene family)
- RACGAP1 (Rac GTPase activating protein 1)
- RALA (RAS like proto-oncogene A)
- RDX (radixin)
- RHOA (ras homolog family member A)
- RHOB (ras homolog family member B)
- RHOC (ras homolog family member C)
- SEPTIN12 (septin 12)
- SEPTIN2 (septin 2)
- SEPTIN6 (septin 6)
- SEPTIN7 (septin 7)
- SPIRE1 (spire type actin nucleation factor 1)
- SPIRE2 (spire type actin nucleation factor 2)
- SSH1 (slingshot protein phosphatase 1)
- STAMBP (STAM binding protein)
- SVIL (supervillin)
- TPM3 (tropomyosin 3)
- ZFYVE19 (zinc finger FYVE-type containing 19)
